Disease: hypochromic anemia
Species: Caenorhabditis elegans
Database: Alliance of Genome Resources disease annotations
Description: An anemia that is characterized by a decrease in the ratio of the weight of hemoglobin to the volume of the erythrocyte. As a result, the red cells have an area of central pallor which is increased in size. The leading cause is iron deficiency.
Identifier: DOID:11759
Synonyms: chloroses; chlorosis; hypochromic anemias
Parent terms: is a anemia
Child terms with annotated genes: hypochromic microcytic anemia (21)
Evidence codes: IEA electronic annotation

Associated genes (3):
- smf-2 (NRAMP-like transporter smf-2): implicated via orthology, IEA based on SLC11A2 (Hsa)
- smf-3 (NRAMP-like transporter smf-3): implicated via orthology, IEA based on SLC11A2 (Hsa), Slc11a2 (Rno)
- smf-1 (NRAMP-like transporter smf-1): implicated via orthology, IEA based on SLC11A2 (Hsa), Slc11a2 (Rno)

Further genes annotated to more specific terms (19):
- cpi-1 (Cystatin cpi-1)
- gpx-4 (Glutathione peroxidase)
- gpx-3 (Glutathione peroxidase 3)
- mec-6 (Mechanosensory abnormality protein 6)
- aco-1 (Cytoplasmic aconitate hydratase)
- gsr-1 (Glutathione reductase, mitochondrial)
- cpi-2 (Cystatin cpi-2)
- fpn-1.2 (Solute carrier family 40 member)
- fpn-1.1 (Solute carrier family 40 member)
- poml-4 (Arylesterase)
- cua-1 (P-type Cu(+) transporter)
- glb-14 (Globin domain-containing protein)
- glb-34 (Globin domain-containing protein)
- poml-2 (Arylesterase)
- mys-1 (Histone acetyltransferase Tip60 homolog)
- apl-1 (Amyloid-beta-like protein)
- poml-3 (SMP-30/Gluconolactonase/LRE-like region domain-containing protein)
- gpx-5 (Glutathione peroxidase)
- abts-4 (Anion exchange protein)
